Organism: Homo sapiens
Source: GenCC gene-disease validity submissions

Genes (1):
- RAB35 (RAB35, member RAS oncogene family): limited (autosomal dominant, PanelApp Australia) PMID:36928819 PMID:38432637

Disease: familial hypercholesterolemia
Identifier: MONDO:0005439
